Gene set: encephalitis
Species: Homo sapiens
Database: Harmonizome dataset DISEASES Text-mining Gene-Disease Association Evidence Scores
Description: Encephalitis is a nervous system infectious disease characterized as an acute inflammation of the brain. The usual cause is a viral infection, but bacteria can also cause it. Cases can range from mild to severe. For mild cases, you could have flu-like symptoms. Serious cases can cause severe headache, sudden fever, drowsiness, vomiting, confusion and seizures. (Human Disease Ontology, DOID_9588)
Set type: disease
Association: gene-disease associations from automated text-mining of biomedical literature
Measurement: association by text-mining

Genes (414):
LGI1, PNMA2, CD4, UNC93B1, DPYSL5, MBP, CNTNAP2, TLR3, AMPH, GAD2, ERVW-1, CXCL10, BEAN1, ZNF175, RAF1, TNF, CD68, PNMA1, CCL5, CCR5, CCL2, CNTN1, MOG, IL1B, GYPC,
IFNA1, ACKR1, GRIN2B, CXCL9, HLA-B, CD79A, GFAP, GRIA3, IL6, SH2D3C, STAT1, AQP4, IRF3, GABBR1, EFNB3, MIEF1, CD3D, VCAM1, CNTN2, GZMB, ICAM1, TAT, ALB, EFNB2, CCL3,
PPM1M, ENO2, CCR2, SH2D3A, CD163, PRF1, HCRT, ITGA4, POMC, CASP3, CREB5, CFDP1, ADAM22, S100B, TBC1D22A, ATP6V0E1, IL10, MAP2, CD40LG, DGKG, GPAT3, IDO1, CPSF2, STAT2, GRIN2A,
IRAK4, RIGI, DPT, KRAS, TLR7, MAPKAPK3, MX1, RP9, CD46, IFNA8, DYNLT1, ADAM23, TRAF3, IL1A, NECTIN1, HVCN1, TYK2, MYD88, ITGAM, TLR2, CD40, BDNF, SLC1A2, PRNP, ZNF354B,
PSMG3, ICAM5, ZNF32, PILRB, RANBP2, BRSK2, PNKP, VEZF1, ITLN2, IFNGR1, PRNT, B2M, ACTG1, AIF1, CRP, GRIA1, AVP, CCR1, MMP9, IL12RB1, IL2, DNER, FOXP3, ADAM28, IL4,
GH2, SMUG1, RGPD3, TNFRSF1A, MAPK8, TSPO, KCNA10, GRM5, CXCL1, OAS1, CALB1, CSF2, SYTL5, CDR2, DNTT, NMT1, ZC3HAV1, ANKRD17, RBFOX3, VTA1, TLR9, KCNA1, IL17F, AK5, POLI,
TIMP1, SOX1, CDSN, AHSG, TMEM154, STING1, BST2, DPYSL4, RNASEH2A, TJP1, MCRIP2, CCL13, ITGAE, G3BP2, CCL7, AMFR, IRF7, MMP12, CXCR3, PLAGL2, CAMP, NES, NTSR1, DPP6, TGFB1,
TYROBP, MAVS, PTPRC, CARTPT, PARP1, HOMER3, C8A, PNKD, TBK1, SARM1, CCR3, GLYR1, SLC1A3, EXOC7, CNN2, FASLG, NOS2, CXCL8, BAX, GCDH, IFNAR1, ISG15, CENPV, CD80, LGI2,
DPP10, TLN2, LGI4, IFNGR2, HLA-DPB2, IL17A, NGF, EIF2S1, CA4, CARD8, CA10, SELPLG, TCF12, ACTA1, CD200R1, RAET1E, SYN3, MAG, IFNB1, ELAVL3, POU3F4, CD276, IL23A, APP, CNP,
CD8B, CNOT2, SYP, GRIK1, C8B, WIPF3, SLAMF1, PALLD, GAS1, WIPF2, OIT3, RPTOR, MYO1C, SCARB2, ZNF652, LILRB4, CD86, SLC25A30, CCL8, SEMA6C, DCAF7, CLEC5A, MAPKAP1, TLR4, DDX19B,
LIG3, GRK1, TGFBR3, TLR8, GPANK1, CXCL12, SAP30, SELE, IL1R1, BAG1, STK17B, IFI30, CASP8, IFIT1, HNRNPD, FCHSD2, METAP2, S1PR1, SERPINB6, IRF8, IKBKG, BATF3, SUPT20H, FGF1, HLA-C,
ABHD16A, NDUFB11, OCLN, ADA, LYZ, CX3CR1, TNFRSF1B, IFNG, GLUD2, EDA, RICTOR, GRIN3B, TDP2, PSG5, VPS4A, ICAM3, CLEC6A, GRIA4, MX2, ELF4, HAAO, TAP1, ARHGAP26, GRM1, NOVA1,
LAIR1, ABRA, NDUFB9, TRIO, GRIN3A, KCNA6, HELLS, CD19, CSF2RB, SELL, ZIC4, OR6B2, HYDIN, GGA1, ITGAL, CNR1, SCPEP1, MAPT, RBBP6, CLDN5, CSNK1E, EMX1, IL2RA, CXCL11, JAK1,
HUWE1, SOCS6, PVALB, S100A9, ISG20, ALCAM, MPP3, DNAJC15, CXCL5, PLAUR, NFKBIE, IFIT2, AZU1, RASGRP3, CD209, BRDT, CST1, MYO1E, PTPRU, ACTB, CCR8, JUN, TBX21, ALOX5, ICAM2,
RAC3, CD5L, TGS1, RAC1, NTF3, POLG, GDNF, PDGFB, ABCB1, SLC18A3, CD5, MBTPS1, GRIP1, GH1, CNTF, CARD17P, KDM1A, SCN1A, CP, ADAM2, HCN1, OVGP1, CCR7, BECN1, NLE1,
CXCL13, CD200, EGR1, SLC7A11, TH, MARCO, CSPG5, STXBP2, PCBP2, ANO7L1, FOLR1, HTRA1, TRAF4, ADGRL4, RAE1, DDX5, EOMES, RAN, UHRF1, EPS15, MMACHC, MTHFR, DLG3, KLK10, KLK8,
HSPA4, EEF1A1P6, ARSB, KLK6, KIR2DL3, KIR2DL1, NUCLEOLIN, LDHC, EEF1A1, CAV1, USH2A, IFNA17, KLK1, ATG5
